GO term: UFM1 activating enzyme activity
Species: Mus musculus
Database: Gene Ontology annotations
Description: Catalysis of the activation of the small ubiquitin-related modifier UFM1, through the formation of an ATP-dependent high-energy thiolester bond.
Identifier: GO:0071566
Parent terms: is a ubiquitin-like modifier activating enzyme activity
Aspect: molecular function
Evidence codes: IBA biological aspect of ancestor; IDA direct assay; IEA electronic annotation; IMP mutant phenotype; ISO sequence orthology; ISS sequence or structural similarity

Genes annotated directly (1):
- Uba5 (ubiquitin-like modifier activating enzyme 5): enables, IMP (has input Ufm1) PMID:20018847; IDA PMID:21304510; IMP PMID:33372156; ISS; 3 more
